DNAAF10 (Homo sapiens): relations recorded in curated interaction databases

DNAAF10 interacts with AREG (BioGRID) [PMID 23844004]; ASB7 (IntAct/BioGRID) [PMID 28514442, 33961781]; ATG7 (BioGRID) [PMID 22863883]; BAP1 (BioGRID) [PMID 35446349]; CCT2 (BioGRID) [PMID 28561026, 35271311]; CCT3 (IntAct/BioGRID) [PMID 26186194, 28514442, 28561026]; CCT4 (BioGRID) [PMID 28561026]; CCT5 (BioGRID) [PMID 28561026]; CCT6A (BioGRID) [PMID 28561026]; CCT6B (BioGRID) [PMID 26186194, 28561026]; CCT7 (BioGRID) [PMID 28561026]; CCT8 (BioGRID) [PMID 28561026]; CRCP (BioGRID) [PMID 24981860]; CSNK1A1 (BioGRID) [PMID 28561026]; CSNK2A2 (BioGRID) [PMID 35271311]; CTU1 (BioGRID) [PMID 28561026]; DNAAF2 (IntAct/BioGRID) [PMID 27173435]; DPCD (BioGRID) [PMID 28561026]; ECD (BioGRID) [PMID 28561026]; EFTUD2 (BioGRID) [PMID 28561026]; EGLN3 (BioGRID) [PMID 26972000]; EXOSC8 (BioGRID) [PMID 23844004]; FAM83H (BioGRID) [PMID 28561026]; FGFR3 (IntAct/BioGRID) [PMID 35384245]; FKBP5 (BioGRID) [PMID 35271311].
DNAAF10 interacts with FKBP6 (IntAct) [PMID 25036637]; FLT4 (IntAct/BioGRID) [PMID 35384245]; GPN3 (BioGRID) [PMID 33961781]; GRK6 (IntAct/BioGRID) [PMID 32707033]; HERC2 (BioGRID) [PMID 25476789]; HNRNPH1 (BioGRID) [PMID 26760575]; IRAK1 (IntAct/BioGRID) [PMID 32707033]; KSR2 (IntAct/BioGRID) [PMID 32707033]; MST1R (IntAct/BioGRID) [PMID 35384245]; MYZAP (BioGRID) [PMID 24981860, 28561026]; NPHP1 (IntAct/BioGRID) [PMID 26638075]; OFD1 (IntAct/BioGRID) [PMID 26638075]; PARD6A (IntAct/BioGRID) [PMID 14676191]; PDRG1 (BioGRID) [PMID 24981860, 28561026]; PFDN2 (BioGRID) [PMID 24981860, 26344197, 28561026, 33961781]; PFDN6 (BioGRID) [PMID 24981860, 28561026]; PIH1D1 (IntAct/BioGRID) [PMID 21078300, 24981860, 26186194, 28514442, 28561026, 31738558 and 1 more]; PMVK (BioGRID) [PMID 22939629]; POLR1A (IntAct/BioGRID) [PMID 24981860, 26496610]; POLR1B (BioGRID) [PMID 24981860]; POLR1C (BioGRID) [PMID 24981860, 28561026]; POLR1D (BioGRID) [PMID 24981860, 35271311]; POLR1E (BioGRID) [PMID 24981860]; POLR1G (BioGRID) [PMID 24981860]; POLR1H (BioGRID) [PMID 24981860].
DNAAF10 interacts with POLR2A (BioGRID) [PMID 24981860, 28561026]; POLR2B (BioGRID) [PMID 24981860, 28561026, 35271311]; POLR2C (BioGRID) [PMID 24981860, 28561026]; POLR2D (BioGRID) [PMID 24981860]; POLR2E (IntAct/BioGRID) [PMID 24981860, 28561026, 35271311]; POLR2F (BioGRID) [PMID 24981860]; POLR2G (BioGRID) [PMID 24981860]; POLR2H (BioGRID) [PMID 24981860, 28561026, 35271311]; POLR2I (BioGRID) [PMID 24981860]; POLR2J (BioGRID) [PMID 24981860, 33961781]; POLR2K (BioGRID) [PMID 24981860, 35271311]; POLR2L (BioGRID) [PMID 24981860]; POLR2M (BioGRID) [PMID 24981860, 28561026]; POLR3A (BioGRID) [PMID 24981860, 28561026]; POLR3B (BioGRID) [PMID 24981860]; POLR3D (BioGRID) [PMID 24981860]; POLR3E (IntAct/BioGRID) [PMID 24981860, 26496610, 33961781]; POLR3H (BioGRID) [PMID 24981860]; POLR3K (BioGRID) [PMID 24981860]; PPEF2 (IntAct/BioGRID) [PMID 27880917]; PPP1CA (IntAct/BioGRID) [PMID 26186194, 27173435, 27880917, 28330616, 28514442, 28561026 and 2 more]; PPP1CB (IntAct/BioGRID) [PMID 26496610, 27173435]; PPP1CC (IntAct/BioGRID) [PMID 24366813, 26186194, 26496610, 28330616, 28514442, 28561026 and 2 more]; PPP1R3A (BioGRID) [PMID 24366813]; PPP1R7 (IntAct/BioGRID) [PMID 27173435].
DNAAF10 interacts with PPP3CB (BioGRID) [PMID 22863883]; PPP6R2 (IntAct/BioGRID) [PMID 24255178]; PRC1 (BioGRID) [PMID 31586073]; PRPF8 (BioGRID) [PMID 28515276, 28561026, 34079125]; PSKH1 (IntAct/BioGRID) [PMID 32707033]; PTGES3 (BioGRID) [PMID 35271311]; RECQL4 (BioGRID) [PMID 29229926]; RPAP2 (BioGRID) [PMID 24981860, 28561026]; RPAP3 (IntAct/BioGRID) [PMID 18538670, 19450687, 24981860, 25036637, 26344197, 28561026 and 2 more]; RPRD1A (BioGRID) [PMID 24981860]; RPRD1B (BioGRID) [PMID 24981860]; RPRD2 (BioGRID) [PMID 24981860]; RUVBL1 (BioGRID) [PMID 28561026, 33961781]; RUVBL2 (BioGRID) [PMID 28561026, 33961781, 35271311]; S100A10 (BioGRID) [PMID 22939629]; SAMM50 (BioGRID) [PMID 32877691]; SEC13 (BioGRID) [PMID 28561026]; SEC16A (IntAct/BioGRID) [PMID 26496610]; SNRNP200 (BioGRID) [PMID 28561026]; SPAG1 (BioGRID) [PMID 28561026]; TANGO6 (BioGRID) [PMID 28561026]; TBC1D32 (BioGRID) [PMID 32060556]; TBC1D7 (BioGRID) [PMID 28561026]; TCP1 (BioGRID) [PMID 28561026]; TELO2 (BioGRID) [PMID 28561026].
DNAAF10 interacts with TERF2IP (BioGRID) [PMID 22863883]; THG1L (BioGRID) [PMID 22863883]; TRIM67 (BioGRID) [PMID 36215168]; TSC1 (BioGRID) [PMID 28561026]; TSC2 (BioGRID) [PMID 28561026]; UBE3C (BioGRID) [PMID 22863883]; URI1 (BioGRID) [PMID 23667685, 24981860, 27780869, 28561026, 31738558]; UXT (IntAct/BioGRID) [PMID 24981860, 28514442, 28561026, 31738558, 33961781]; VPS25 (BioGRID) [PMID 22863883]; WDR12 (BioGRID) [PMID 22863883]; WDR4 (BioGRID) [PMID 22863883]; WWP2 (BioGRID) [PMID 31048545]; XPO1 (BioGRID) [PMID 26673895]; ZNF316 (BioGRID) [PMID 22939629]; ZNHIT2 (BioGRID) [PMID 28561026]; ZRANB1 (BioGRID) [PMID 35944360].